Organism: Candidozyma auris
Source: Gene Ontology annotations
Aspect: biological process
Evidence codes: IEA electronic annotation

Genes annotated directly: acts upstream of or within, IEA (4):
B9J08_003837, B9J08_003838, CJI97_003910, CJI97_003911

GO term: N-acetylglucosamine metabolic process
The chemical reactions and pathways involving N-acetylglucosamine. The D isomer is a common structural unit of glycoproteins in plants, bacteria and animals; it is often the terminal sugar of an oligosaccharide group of a glycoprotein.
Identifier: GO:0006044
Synonyms: N-acetylglucosamine metabolism
Parent terms: is a amino sugar metabolic process
